# Tetraamelia

Organism: Homo sapiens
Source: Human Phenotype Ontology gene annotations

Amelia of all four limbs.

Genes with this phenotype in their diseases (3):
- RSPO2 (R-spondin 2): Tetraamelia-multiple malformations syndrome (ORPHA:3301, very frequent)
- TBX4 (T-box transcription factor 4): Tetraamelia-multiple malformations syndrome (ORPHA:3301, very frequent)
- WNT3 (Wnt family member 3): tetraamelia syndrome 1 (OMIM:273395, 4/4); Tetraamelia-multiple malformations syndrome (ORPHA:3301, very frequent)

Identifier: HP:0003057
Synonyms: Tetra-amelia
Parent terms: is a Amelia
